GO term: negative regulation of synaptic transmission, cholinergic
Species: Gallus gallus
Database: Gene Ontology annotations
Description: Any process that stops, prevents, or reduces the frequency, rate or extent of cholinergic synaptic transmission, the process of communication from a neuron to another neuron across a synapse using the neurotransmitter acetylcholine.
Identifier: GO:0032223
Synonyms: down regulation of synaptic transmission, cholinergic; down-regulation of synaptic transmission, cholinergic; downregulation of synaptic transmission, cholinergic
Parent terms: is a regulation of synaptic transmission, cholinergic; is a negative regulation of synaptic transmission
Regulates: negatively regulates synaptic transmission, cholinergic
Aspect: biological process
Evidence codes: IEA electronic annotation

Genes annotated directly (1):
- COLQ (collagen like tail subunit of asymmetric acetylcholinesterase): involved in, IEA
